Organism: Sus scrofa
Source: Gene Ontology annotations
Aspect: biological process
Evidence codes: IEA electronic annotation

Genes annotated directly: involved in, IEA (5):
- ALAD (aminolevulinate dehydratase)
- ALAS1 (aminolevulinate, delta-, synthase 1 pseudogene)
- ALAS2 (5'-aminolevulinate synthase 2)
- HMBS (hydroxymethylbilane synthase)
- UROS (uroporphyrinogen III synthase)

Further genes annotated to more specific terms (14):
A0A286ZXY0, ABCB10, ABCB6, ATP5IF1, COX10, COX15, CPOX, FECH, FLVCR1, FXN, PGRMC1, PPOX, RSAD1, UROD

GO term: tetrapyrrole biosynthetic process
The chemical reactions and pathways leading to the formation of tetrapyrroles, natural pigments containing four pyrrole rings joined by one-carbon units linking position 2 of one pyrrole ring to position 5 of the next.
Identifier: GO:0033014
Synonyms: tetrapyrrole anabolism; tetrapyrrole biosynthesis; tetrapyrrole formation; tetrapyrrole synthesis
Parent terms: is a biosynthetic process; is a tetrapyrrole metabolic process
Child terms with annotated genes: porphyrin-containing compound biosynthetic process (19)
